# calcium channel inhibitor activity (GO:0019855)

Organism: Homo sapiens
Source: miEAA, GO Annotations indirect mature

microRNAs (269):
hsa-let-7a-2-3p, hsa-let-7b-5p, hsa-let-7c-3p, hsa-let-7f-5p, hsa-let-7g-3p, hsa-miR-1-3p, hsa-miR-103a-3p, hsa-miR-106a-3p, hsa-miR-106a-5p, hsa-miR-106b-5p, hsa-miR-122-5p, hsa-miR-1227-3p, hsa-miR-122b-3p, hsa-miR-124-3p, hsa-miR-1246, hsa-miR-1250-3p, hsa-miR-1261, hsa-miR-1276, hsa-miR-1277-5p, hsa-miR-1279, hsa-miR-128-3p, hsa-miR-129-5p, hsa-miR-1290, hsa-miR-1304-5p, hsa-miR-1305,
hsa-miR-130a-3p, hsa-miR-130b-3p, hsa-miR-1324, hsa-miR-137-3p, hsa-miR-142-3p, hsa-miR-142-5p, hsa-miR-1468-3p, hsa-miR-151a-5p, hsa-miR-151b, hsa-miR-155-5p, hsa-miR-15a-5p, hsa-miR-15b-5p, hsa-miR-16-5p, hsa-miR-17-5p, hsa-miR-181a-5p, hsa-miR-181b-5p, hsa-miR-181c-5p, hsa-miR-181d-5p, hsa-miR-1827, hsa-miR-186-5p, hsa-miR-187-5p, hsa-miR-1911-5p, hsa-miR-1915-5p, hsa-miR-193b-3p, hsa-miR-195-5p,
hsa-miR-196a-5p, hsa-miR-196b-5p, hsa-miR-197-3p, hsa-miR-19a-3p, hsa-miR-19a-5p, hsa-miR-19b-1-5p, hsa-miR-19b-2-5p, hsa-miR-19b-3p, hsa-miR-204-5p, hsa-miR-206, hsa-miR-20a-5p, hsa-miR-20b-5p, hsa-miR-21-3p, hsa-miR-211-5p, hsa-miR-218-5p, hsa-miR-24-3p, hsa-miR-25-3p, hsa-miR-26b-5p, hsa-miR-301a-3p, hsa-miR-301b-3p, hsa-miR-302c-5p, hsa-miR-3123, hsa-miR-3125, hsa-miR-3133, hsa-miR-3136-5p,
hsa-miR-3148, hsa-miR-3150b-3p, hsa-miR-3163, hsa-miR-3167, hsa-miR-3191-5p, hsa-miR-32-5p, hsa-miR-320a-3p, hsa-miR-324-3p, hsa-miR-335-5p, hsa-miR-33a-3p, hsa-miR-33a-5p, hsa-miR-33b-5p, hsa-miR-340-5p, hsa-miR-34a-5p, hsa-miR-34b-3p, hsa-miR-34c-5p, hsa-miR-3606-3p, hsa-miR-3611, hsa-miR-3613-3p, hsa-miR-363-3p, hsa-miR-3666, hsa-miR-367-3p, hsa-miR-3672, hsa-miR-3680-3p, hsa-miR-369-3p,
hsa-miR-374a-5p, hsa-miR-374b-5p, hsa-miR-374c-5p, hsa-miR-375-3p, hsa-miR-382-3p, hsa-miR-382-5p, hsa-miR-3916, hsa-miR-3925-5p, hsa-miR-410-3p, hsa-miR-424-5p, hsa-miR-4261, hsa-miR-4262, hsa-miR-4271, hsa-miR-4280, hsa-miR-4282, hsa-miR-4295, hsa-miR-4311, hsa-miR-4328, hsa-miR-433-3p, hsa-miR-4439, hsa-miR-4453, hsa-miR-448, hsa-miR-4496, hsa-miR-449a, hsa-miR-4501,
hsa-miR-4506, hsa-miR-450b-5p, hsa-miR-451b, hsa-miR-4524b-3p, hsa-miR-4530, hsa-miR-4538, hsa-miR-454-3p, hsa-miR-4639-5p, hsa-miR-4659a-3p, hsa-miR-4659b-3p, hsa-miR-4662a-3p, hsa-miR-4668-5p, hsa-miR-4671-3p, hsa-miR-4696, hsa-miR-4725-3p, hsa-miR-4729, hsa-miR-4760-3p, hsa-miR-4777-5p, hsa-miR-4784, hsa-miR-4803, hsa-miR-493-3p, hsa-miR-493-5p, hsa-miR-494-3p, hsa-miR-495-5p, hsa-miR-496,
hsa-miR-497-3p, hsa-miR-497-5p, hsa-miR-5011-5p, hsa-miR-502-5p, hsa-miR-505-5p, hsa-miR-507, hsa-miR-511-3p, hsa-miR-511-5p, hsa-miR-513a-3p, hsa-miR-513c-3p, hsa-miR-518d-5p, hsa-miR-518e-5p, hsa-miR-518f-5p, hsa-miR-519a-3p, hsa-miR-519a-5p, hsa-miR-519b-3p, hsa-miR-519b-5p, hsa-miR-519c-3p, hsa-miR-519c-5p, hsa-miR-519d-3p, hsa-miR-520c-5p, hsa-miR-520g-5p, hsa-miR-522-5p, hsa-miR-523-5p, hsa-miR-526a-5p,
hsa-miR-526b-3p, hsa-miR-539-5p, hsa-miR-541-5p, hsa-miR-543, hsa-miR-548a-3p, hsa-miR-548aa, hsa-miR-548ac, hsa-miR-548ag, hsa-miR-548ai, hsa-miR-548aj-5p, hsa-miR-548an, hsa-miR-548ap-3p, hsa-miR-548ar-3p, hsa-miR-548aw, hsa-miR-548az-3p, hsa-miR-548ba, hsa-miR-548bb-3p, hsa-miR-548c-3p, hsa-miR-548d-3p, hsa-miR-548e-3p, hsa-miR-548f-3p, hsa-miR-548f-5p, hsa-miR-548g-5p, hsa-miR-548h-3p, hsa-miR-548t-3p,
hsa-miR-548x-5p, hsa-miR-548z, hsa-miR-550b-2-5p, hsa-miR-557, hsa-miR-5571-5p, hsa-miR-5580-3p, hsa-miR-5582-3p, hsa-miR-5589-3p, hsa-miR-5590-3p, hsa-miR-5590-5p, hsa-miR-561-5p, hsa-miR-5681a, hsa-miR-5692a, hsa-miR-5692b, hsa-miR-5692c, hsa-miR-5696, hsa-miR-570-5p, hsa-miR-577, hsa-miR-579-3p, hsa-miR-583, hsa-miR-586, hsa-miR-595, hsa-miR-598-3p, hsa-miR-6077, hsa-miR-613,
hsa-miR-615-3p, hsa-miR-619-3p, hsa-miR-625-5p, hsa-miR-634, hsa-miR-648, hsa-miR-6505-5p, hsa-miR-653-5p, hsa-miR-655-3p, hsa-miR-664a-3p, hsa-miR-664b-3p, hsa-miR-6728-3p, hsa-miR-6744-5p, hsa-miR-6765-5p, hsa-miR-6776-3p, hsa-miR-6780b-5p, hsa-miR-6783-5p, hsa-miR-6792-5p, hsa-miR-6795-5p, hsa-miR-6830-3p, hsa-miR-6830-5p, hsa-miR-6835-3p, hsa-miR-6838-5p, hsa-miR-6841-3p, hsa-miR-6859-5p, hsa-miR-6864-3p,
hsa-miR-6867-5p, hsa-miR-6873-5p, hsa-miR-6882-5p, hsa-miR-6887-5p, hsa-miR-7705, hsa-miR-7851-3p, hsa-miR-7856-5p, hsa-miR-8055, hsa-miR-873-3p, hsa-miR-876-5p, hsa-miR-877-5p, hsa-miR-888-5p, hsa-miR-889-3p, hsa-miR-890, hsa-miR-891b, hsa-miR-92a-3p, hsa-miR-92b-3p, hsa-miR-93-5p, hsa-miR-943
